Compound: Gefitinib
Species: Homo sapiens
Database: DSigDB
Evidence: kinase inhibitor profiling, FDA panel

Targets (22):
- EGFR (epidermal growth factor receptor): Kd 40.0 nM; Kd 0.54 nM; Kd 0.98 nM; Kd 140.0 nM
- MKNK1 (MAPK interacting serine/threonine kinase 1): Kd 290.0 nM
- RIPK2 (receptor interacting serine/threonine kinase 2): Kd 530.0 nM
- GAK (cyclin G associated kinase): Kd 13.0 nM
- CDK7 (cyclin dependent kinase 7): Kd 610.0 nM
- MAP2K5 (mitogen-activated protein kinase kinase 5): Kd 600.0 nM
- SLK (STE20 like kinase): Kd 920.0 nM
- IRAK4 (interleukin 1 receptor associated kinase 4): Kd 540.0 nM
- LYN (LYN proto-oncogene, Src family tyrosine kinase): Kd 990.0 nM
- SBK1 (SH3 domain binding kinase 1): Kd 560.0 nM
- CHEK2 (checkpoint kinase 2): Kd 800.0 nM
- ABL1 (ABL proto-oncogene 1, non-receptor tyrosine kinase): Kd 460.0 nM; Kd 680.0 nM; Kd 360.0 nM; Kd 480.0 nM
- STK10 (serine/threonine kinase 10): Kd 470.0 nM
- LCK (LCK proto-oncogene, Src family tyrosine kinase): Kd 630.0 nM
- ERBB4 (erb-b2 receptor tyrosine kinase 4): Kd 410.0 nM
- FLT3 (fms related receptor tyrosine kinase 3): Kd 1000.0 nM
- HIPK4 (homeodomain interacting protein kinase 4): Kd 310.0 nM
- ERBB3 (erb-b2 receptor tyrosine kinase 3): Kd 790.0 nM
- CSNK1E (casein kinase 1 epsilon): Kd 430.0 nM
- EPHA6 (EPH receptor A6): Kd 590.0 nM
- IRAK1 (interleukin 1 receptor associated kinase 1): Kd 69.0 nM
- MAP3K19 (mitogen-activated protein kinase kinase kinase 19): Kd 240.0 nM
